dilated cardiomyopathy 1R
Xenopus tropicalis, Alliance of Genome Resources disease annotations

A dilated cardiomyopathy that has material basis in mutation in the ACTC1 gene on chromosome 15q14.

Identifier: DOID:0110456
Synonyms: CMD1R
Parent terms: is a autosomal dominant disease; is a dilated cardiomyopathy
Evidence codes: IEA electronic annotation

Associated genes (1):
- actc1 (actin, alpha, cardiac muscle 1): implicated via orthology, IEA based on ACTC1 (Hsa), Actc1 (Mmu)
